# PMC3448682 F7

Organism: Homo sapiens
Source: Enrichr library PFOCR Pathways 2023
Set type: genes read from a pathway figure of a published paper
Resource: https://pfocr.wikipathways.org/

Genes (16):
- GBP3 (guanylate binding protein 3)
- OAS2 (2'-5'-oligoadenylate synthetase 2)
- IL15RA (interleukin 15 receptor subunit alpha)
- IFNB1 (interferon beta 1)
- CD40 (CD40 molecule)
- OAS1A
- RIGI (RNA sensor RIG-I)
- UBE2L6 (ubiquitin conjugating enzyme E2 L6)
- TRAFD1 (TRAF-type zinc finger domain containing 1)
- OAS1 (2'-5'-oligoadenylate synthetase 1)
- TNFAIP2 (TNF alpha induced protein 2)
- GBP4 (guanylate binding protein 4)
- MEFV (MEFV innate immunity regulator, pyrin)
- IFNA2 (interferon alpha 2)
- OAS1G
- PIM1 (Pim-1 proto-oncogene, serine/threonine kinase)

Study: PMC3448682
